Organism: Schizosaccharomyces pombe
Source: PomBase single-locus phenotype annotations

Genes whose perturbation gives this phenotype (1):
- cdc12 (cytokinetic formin Cdc12): cdc12-P31A (amino_acid_mutation, Not assayed or wild type, microscopy) PMID:25688133; cdc12-delta24-36 (partial_amino_acid_deletion, Not assayed or wild type, microscopy) PMID:25688133; cdc12-6D (amino_acid_mutation, Not assayed or wild type, microscopy) PMID:29343550

Phenotype: decreased F-actin level in actomyosin contractile ring during early mitosis
A physical cellular phenotype observed in the vegetative growth phase of the life cycle in which the amount of filamentous actin (F-actin) in the actomyosin contractile ring is lower than normal during early mitosis (before anaphase).
Identifier: FYPO:0004737
Synonyms: decreased abundance of F-actin in the actomyosin contractile ring in early mitosis; decreased actomyosin contractile ring F-actin level during early mitosis; decreased F-actin level in actomyosin contractile ring during early mitosis during vegetative growth; decreased F-actin level in mitotic contractile ring during early mitosis; decreased filamentous actin level in actomyosin contractile ring during early mitosis
Parent terms: is a abnormal actomyosin contractile ring
